# positive regulation of flagellated sperm motility involved in capacitation

Organism: Bos taurus
Source: Gene Ontology annotations
Aspect: biological process
Evidence codes: IBA biological aspect of ancestor; ISS sequence or structural similarity

The process in which the controlled movement of a flagellated sperm cell is initiated as part of the process required for flagellated sperm to reach fertilization competence.

Genes annotated directly (2):
- DEFB1 (beta-defensin 1): involved in, ISS
- IQCF1 (IQ motif containing F1): involved in, ISS; IBA

Identifier: GO:0060474
Parent terms: is a reproductive process; is a positive regulation of flagellated sperm motility; part of sperm capacitation
